# XIC (X chromosome inactivation center)

Organism: Homo sapiens
Source: LncTarD

Positively regulated targets (5):
- CDKN1A (cyclin dependent kinase inhibitor 1A): Renal cell carcinoma, ceRNA(miR-106b-5p), cell proliferation(-);tumor growth(-); PMID 30717973
- MMP13 (matrix metallopeptidase 13): Osteoarthritis, ceRNA(miR-1277-5p), ECM degradation(+); PMID 31198977
- NELL2 (neural EGFL like 2): Colorectal cancer, ceRNA(miR-486-5p), cell proliferation(+);epithelial to mesenchymal transition(+); PMID 30656681
- TGFB2 (transforming growth factor beta 2): Pancreatic cancer, ceRNA(miR-141-3p), cell proliferation(+);cell migration(+);cell invasion(+); PMID 31213574
- CEBPA (CCAAT enhancer binding protein alpha): Breast cancer, ceRNA(miR-101-3p), cell proliferation(+);cell migration(+); Ovarian cancer, ceRNA(miR-101-3p), cell proliferation(+);cell migration(+); PMID 33510942

Negatively regulated targets (5):
- FASLG (Fas ligand): Nasopharynx carcinoma, chemoresistance(+); PMID 31068307
- hsa-miR21-5p: Chronic hyperglycemia, sponge, apoptosis process(+);cell migration(-); PMID 32106367
- MIR17 (microRNA 17): Lung cancer, sponse, chemoresistance(+); PMID 30417217
- MIR367 (microRNA 367): Lung cancer, sponse, epithelial to mesenchymal transition(+); PMID 30417217
- MIR454 (microRNA 454): Triple-negative breast cancer, sponge, cell proliferation(-);epithelial to mesenchymal transition(-);apoptosis process(+); PMID 32098924
